Organism: Homo sapiens
Source: Rat Genome Database Pathway Ontology annotations
Evidence codes: EXP inferred from experiment

Genes annotated directly: EXP from SMPDB (47):
- ABCC4 (ATP binding cassette subfamily C member 4 (PEL blood group))
- ABCC5 (ATP binding cassette subfamily C member 5)
- ADA (adenosine deaminase)
- ADCY10 (adenylate cyclase 10)
- ADK (adenosine kinase)
- ADSL (adenylosuccinate lyase)
- ADSS2 (adenylosuccinate synthase 2)
- AK1 (adenylate kinase 1)
- AMPD1 (adenosine monophosphate deaminase 1)
- AOX1 (aldehyde oxidase 1)
- APRT (adenine phosphoribosyltransferase)
- ATAD1 (ATPase family AAA domain containing 1)
- ATIC (5-aminoimidazole-4-carboxamide ribonucleotide formyltransferase/IMP cyclohydrolase)
- DGUOK (deoxyguanosine kinase)
- ENTPD5 (ectonucleoside triphosphate diphosphohydrolase 5)
- ENTPD8 (ectonucleoside triphosphate diphosphohydrolase 8)
- GART (phosphoribosylglycinamide formyltransferase, phosphoribosylglycinamide synthetase, phosphoribosylaminoimidazole synthetase)
- GDA (guanine deaminase)
- GMPR (guanosine monophosphate reductase)
- GMPS (guanosine monophosphate synthase)
- GUCY1A2 (guanylate cyclase 1 soluble subunit alpha 2)
- GUCY1B1 (guanylate cyclase 1 soluble subunit beta 1)
- GUK1 (guanylate kinase 1)
- HPRT1 (hypoxanthine phosphoribosyltransferase 1)
- IMPDH1 (inosine monophosphate dehydrogenase 1)
- ITPA (inosine triphosphatase)
- NME6 (NME/NM23 nucleoside diphosphate kinase 6)
- NT5C2 (5'-nucleotidase, cytosolic II)
- NUDT2 (nudix hydrolase 2)
- NUDT5 (nudix hydrolase 5)
- PAICS (phosphoribosylaminoimidazole carboxylase and phosphoribosylaminoimidazolesuccinocarboxamide synthase)
- PDE10A (phosphodiesterase 10A)
- PDE4D (phosphodiesterase 4D)
- PFAS (phosphoribosylformylglycinamidine synthase)
- PNP (purine nucleoside phosphorylase)
- PPAT (phosphoribosyl pyrophosphate amidotransferase)
- PRPS1L1 (phosphoribosyl pyrophosphate synthetase 1 like 1)
- RAC1 (Rac family small GTPase 1)
- RRM1 (ribonucleotide reductase catalytic subunit M1)
- RRM2 (ribonucleotide reductase regulatory subunit M2)
- SLC28A2 (solute carrier family 28 member 2)
- SLC28A3 (solute carrier family 28 member 3)
- SLC29A1 (solute carrier family 29 member 1 (Augustine blood group))
- SLC29A2 (solute carrier family 29 member 2)
- TPMT (thiopurine S-methyltransferase)
- TXN (thioredoxin)
- XDH (xanthine dehydrogenase)

Pathway: tioguanine pharmacodynamics pathway
The pathway of teniposide-target interactions and of the biochemical or physiological responses to drug. The drug is used in the treatment of several leukemia types, ulcerative colitis and some autoimmune diseases. Derivatives of tioguanine exert several cytotoxic effects. Genetic variations can cause differences in the response of the organism to the drug.
Identifier: PW:0002394
Parent terms: is a tioguanine drug pathway
